lateropharyngeal organ
Drosophila melanogaster, FlyBase phenotype annotations (phenotypic class, or the anatomical structure affected)

Sensillum of the lateral fold of the dorsal pouch in the larval head. It contains 2 or 3 sensory neurons.

Identifier: FBbt:00002688
Synonyms: lpo
Parent terms: is a larval ocular segment sense organ; is a larval mandibular segment sense organ; part of embryonic/larval dorsal pouch

Genes whose perturbation gives this phenotype (1):
- btd (buttonhead): btd<XG> PMID:10220418; btd<XG> PMID:28306063; btd<XG> PMID:7915837
